Organism: Homo sapiens
Source: Enrichr library Enrichr Users Contributed Lists 2020
Set type: gene lists contributed by users
Resource: https://maayanlab.cloud/Enrichr

Genes (391):
OCLN, EXTL2, TSPAN33, SACK1D, CD24, HBA2, SHQ1, PLEKHA3, ASNS, PRSS3, LRP2, VEGFA, USP17L4, CCNL2, IL7, SELP, RASGRP3, ITGA6, NFIL3, OR2T12, PCK2, HAX1, MSANTD3-TMEFF1, SH2D1B, GNG10,
MYCT1, DOCK8, USP17L17, TAC3, TSPAN12, P2RX1, PDE4DIP, PLAC1, TUBAL3, GABBR1, SLC7A11, PMP22, RAB8B, PLIN2, THBS1, MPZL1, DYRK4, SLC7A5, HIBCH, UPK3B, DNAJB4, SEMA4D, AGA, USP17L7, HSPA1B,
POLR2M, SAR1B, ALDH7A1, VLDLR, ATP8B4, S100A10, WLS, MBTD1, DDIT4, DDAH1, CDK19, NFIA, SCCPDH, TMEFF1, HBZ, CD3D, CACHD1, RGS2, UBE2E2, PRPS1, ELOF1, CMTM8, DGKA, KDR, PRSS2,
SUCNR1, GRPEL2, USP17L19, TBPL1, ARID5B, SLC7A8, TMSB15A, TMPRSS11F, LITAF, ACE2, PLEKHH2, DSE, ARL3, USP17L8, PARP14, PAQR8, STK17B, PLA2G4A, OSBPL10, RSPRY1, PFN4, PLEKHF2, SAMHD1, PSMB8, ULBP3,
COQ3, GABRE, AKR1C3, RDH10, EIF2S1, TXNIP, PROS1, CALB1, USP17L20, MACC1, USP17L2, TM4SF1, NMU, TF, CLU, MFSD2B, STOM, EIF5, INHBE, PERP, NDFIP1, TFRC, CEBPG, IL1RAP, CCPG1,
BRPF3, FAM184A, LBH, IGHA1, CALCRL, MYO1F, SLC46A3, ELK3, AIG1, GLRX, USP17L13, ID2, USP17L30, PITPNC1, HLCS, EPB42, OR2T33, GCOM1, TEX15, GNG12, SNX10, SLC31A1, PEX3, ATG4A, TPD52,
ARRDC4, FGD6, USP17L12, GCKR, CTH, GPR155, VSIG4, CLEC1B, USP17L18, MAGT1, FOLR1, MYZAP, ISG20L2, MTHFD2, IL3RA, EEF1A1, MCC, BCAT1, SLC38A1, ULBP2, KCTD15, PLEK, HSPA2, RFX3, RHCE,
RUNX2, IGF2BP1, RUNDC3B, CD52, PLS1, SLC6A9, RMRP, CD34, RNASE1, EPSTI1, PIK3AP1, DPF1, HSPH1, PAK1, EGR1, COQ10B, BEX1, CA2, NBEAL1, MYO3B, RRAGD, HEMGN, CCDC126, USP17L1, USP17L27,
ENDOD1, MTFR1, FRMD3, TMEM108, USP17L10, KBTBD8, DHRS7, NXT2, CTSE, KIT, TMEM91, USP17L24, MYO6, AHSP, IFNAR1, UFSP2, SULT1C2, SLC1A4, DOCK10, LIN28B, CLSPN, SLC43A1, AKR1C1, IFNAR2, TAF1D,
OPTN, SLFN5, ATP6V1A, GJA1, BMPER, USP17L11, PRKAR2B, PRSS3P2, CHAC1, IFI30, AMIGO2, TSEN15, PRSS1, SLC30A1, LIMA1, USP17L28, TOX, PSAT1, CYTH2, USP17L5, CHUK, SLC7A1, PNPLA8, KDM4C, PDXDC2P,
ANXA4, PPBP, MT1X, USP17L29, SLC3A2, CD69, GRB10, CD274, CHRNA5, JUN, KDM4A, PAX6, TC2N, SKIL, CHORDC1, SELENBP1, LANCL2, GPT2, ACSL4, USP17L3, SLC44A1, SEC22B, MBOAT2, INPP4B, PRICKLE1,
DRC9, PDXDC1, RALGPS2, CXCL10, GLIPR2, VNN1, CHN1, LCN2, SPATS2L, USP17L6P, FANK1, PSPH, POC5, VAV3, MIR193A, USP17L15, EPCAM, BST2, AKR1C2, HPGDS, TMEM14A, DDR2, GPR63, CLCA1, USP17L22,
LYRM2, EFR3A, PRTG, UGCG, CA5B, EEF1A1P5, AFF2, ENTPD1, USP17L25, CD9, RHD, CRYAB, OR10AD1, MLF1, AKR1C4, PPM1J, LGMN, TMEM117, EFHC2, SNORD82, TSLIG3A, HBE1, PLAC8, RECK, WDR44,
OR2T8, MTHFD1L, PLSCR1, PAPPA, EIF5A2, CAV2, PPP2R5A, GLCE, SLA, PHGDH, HSPA1A, ULBP1, FAM91A1, AVEN, GNG2, ETS1, SLC41A1, SSRP1, TUBE1, PLK2, CBS, SERPINE2, CRYM, TRERF1, CPM,
INO80D, PRELID2, TRIM38, API5, PDSS2, SNHG3, IGHA2, CNDP2, HEPACAM2, IFIT1, GLRX5, BMP6, CRYZ, QPCT, EIF4A1, MT2A, CD36, KIF3A, LACTB, WDR47, USP17L26, FKBP14, USP17L21, WDR45, NPL,
MINPP1, CD68, CA1, TNNI3, IFIT1B, AP1S2, HBA1, SHMT2, SLC39A8, ARHGAP20, SLC1A5, DMXL2, CCR4, BEX2, OGT, PGAP1

Gene set: LIN28 shRNA microarray
